Organism: Arabidopsis thaliana
Source: AGRIS AtRegNet (part 2 of 2)

DAP-seq targets, PMID 27203113, continued:
AT2G01020, AT3G25805, AT1G43245, AT4G33070, AT1G66220, AT1G18230, SR1, AT5G62890, LBD18, AT1G35550, AT5G07980, BB, AT1G53633, AT3G41979, FIM1, AT3G58820, AT1G73860, AT5G28280, ATS3, AT3G10430, AT3G45256, bZIP44, NIA1, AT5G23903, AT5G03660,
AT2G01070, AT2G41890, AT2G16230, PUB18, AT2G06025, AT5G09975, AT1G06980, AT4G19410, AT1G20795, AT3G21120, AT3G46850, CLC-B, GDU6, AT5G52130, AT1G23300, AT5G35777, GA2OX2, DPMS2, AT5G11840, AT1G45163, NAC2, AT1G68585, HOG1, HTA12, AGF2,
AT4G29560, AT2G27500, GTE7, MAP65-9, SVL5, FKD1, OZS1, CLC-C, AT5G14130, AT5G09620, AT5G46874, AT1G47440, ALDH2B4, AT3G11530, AT1G44790, AT4G14530, MSRB7, UGT73B2, AT4G16880, AT1G30800, GSL05, AT1G78530, ZAT6, AT1G29660, AT2G03320,
AT5G57887, AT5G27345, TCP11, HD1, AT1G55365, AT2G39795, RGL3, AT4G38140, NSH5, AT1G71850, AT1G34480, AT1G72820, CRCK2, AT1G23610, AT2G31390, PAPS3, NHD1, ERD14, AT3G52860, SPL9, AT5G42840, AT4G26540, LTP2, NADK2, PIP5K6,
CYP71B10, JAC1, AT1G70250, AT5G61290, AT4G12410, AT4G12360, LOX5, INVH, AT2G35540, AT3G17675, AT5G02021, AT5G55270, EXPB3, AT5G18850, CLE43, ERF8, DRNL, AT1G28600, HAC5, AT2G42550, AT1G80960, AT1G29060, AT5G17830, AT2G40116, GAF1,
ERD3, AT5G64480, AT1G22065, RECQL2, AT5G67130, AT5G57720, KNAT7, EMB3135, AT2G24560, CDKD1;3, AT1G29100, AT4G39955, AT3G54802, AT4G25845, GolS3, SPS2F, AT4G36052, PUB17, MIR868, AT3G28915, CRK31, AT3G60730, eIF6A, AT3G10760, Cpn60alpha2,
AT4G04190, AT1G30930, AT1G14650, AT2G43850, SLD1, PIP1;4, AT3G11180, MUM4, AT2G12000, PP2A-1, LBD29, BEH1, AT3G02750, AT3G01472, AT1G01180, AT2G41231, MSL3, AT1G64035, AT2G29300, BRIZ1, VGT1, AT5G55507, AT3G03280, AT5G01980, MAPKKK18,
MSS3, AT2G35580, AT1G21470, CYP76C2, AT1G77260, REP, ADPG1, ATCHX13, AT3G21900, AT5G60990, RBCS2B, AT4G39760, MYB100, ABCG15, YUC4, AT1G55260, 2-Cys Prx B, AT1G33900, MES10, AT5G27810, AT2G13170, AT5G51150, AT5G19030, ASA2, AT1G73480,
AT3G05345, AT5G23160, ARF1, PPT2, AT1G67310, AT2G16360, XYL4, CEJ1, AT5G27770, TCP17, UPL5, AT2G25697, TBL19, TROL, AT3G48195, AT3G25260, AT3G20820, AT1G33265, AT1G32290, YLS9, AT2G26730, AT2G25120, AT5G25290, AT2G34590, AT1G73350,
HVA22K, MTHFR1, PAD2, AT3G19340, TMAC2, AT3G14870, AT5G43020, AT1G30730, APC6, HB24, AT1G30925, AT2G01010, AT5G22100, OCT3, PDE247, AT1G17270, PDF2, AT2G42320, EICBP.B, AT3G46345, AT3G20978, AT1G64385, WRKY3, emb2734, AT5G06270,
LAC10, GID1A, NDL2, CYCA1;1, OFP7, NADP-ME4, ATAF2, MEE31, KEA6, AT5G42250, AT1G66650, PHYA, AGO2, AT1G23500, AT5G49334, AT5G14540, AT1G15030, AT2G38870, CRK30, AT1G20500, AT1G25570, AT3G05685, AT3G15240, BZIP34, EXO70D1,
RIC1, AT4G08145, MAGO, NPX1, VEP1, AT4G13550, AT5G14860, CYCJ18, AT5G59210, AT1G29041, AT5G05090, SAUR9, AT2G28810, AT2G40250, AT5G08580, AT5G01595, TOE3, AT2G39415, SOFL1, AT5G50170, AT1G78450, AT1G50040, AT5G44220, AT5G15010, AT4G40045,
AT2G36220, AT4G32800, AT1G25530, AT3G23360, AT1G18290, AT2G39000, AT3G30460, GLYI8, AT3G24480, LEA4-5, AT2G05812, AT5G01300, AT3G51238, AT5G54630, GH9B18, IDD14, AT3G27809, AT1G19900, AT1G17620, YLS2, GATA12, ATBETAFRUCT4, AGL77, CYP72A15, PP2-A2,
MUR3, AT5G09430, AT1G55450, PLA-I{beta]2, AT1G10880, AT5G05965, IDD16, EDA3, LYK3, AT3G58210, AT1G68040, LTP5, AT5G16550, AT1G66430, JAG, mMDH2, AT4G00300, EXPA12, AT1G02405, AT1G24160, AT2G17280, AT1G12930, BETA-VPE, AT4G22020, ZFP8,
AT5G10420, RDUF2, AT4G01140, CYP71B30P, AT1G16510, FTSH12, PAP15, AT3G09870, DJ1B, LEJ1, GATL3, AT1G67950, NAGK, SUVR4, Plsp2A, AT1G35465, AT4G25920, AT5G39533, AT5G59020, AT5G63370, GB2, AT1G16850, AT1G11125, AT2G01023, AT2G06770,
ARC5, AT4G38900, ULT2, DFB, AT2G21920, AT5G22070, AtHB23, AT3G62310, MIR169c, RAS1, AT2G15640, AGL15, XTH6, NIC3, AT2G01990, STP6, CYP707A4, ACS3, AT3G29430, AT1G52100, MCM6, COL9, AT3G57580, MYB56, AT3G07210,
AT5G48550, AT5G63930, AUG1, AT5G53905, PTB1, NAC032, RLK, RALFL34, SPS1F, AT2G32490, ERD10, AT5G24580, RPS1, SCN1, UMAMIT17, CYP71B5, AT4G15810, AT1G78860, AT2G18150, AT3G50620, CDR1, NHL12, NOI, BGLU17, AT1G69090,
MAPKKK14, GIS2, AT2G34910, PGSIP3, AT1G61590, AT5G49170, AT3G26800, AT1G72100, AT5G49790, CXIP1, AT5G19730, BBX16, AT4G36850, AT3G55940, AT4G03824, AT1G70150, AT1G58643, AT3G29156, AT5G64090, AT5G57310, AT3G42180, PLC5, AT3G06170, AT2G26695, CRY2,
AT1G72760, GTC2, AT3G59570, ABCF1, AT3G09032, JRG21, AT1G65710, XTH4, CRK20, UMAMIT16-psi, AT1G36690, AT3G44840, SADHU10-1, AT2G39650, AT1G34047, AT4G28200, AT5G35870, PERK15, SRS6, BGLU9, AT1G54420, AT4G31290, AGL8, RGF6, UCC3,
GH3.1, CYP705A4, AT4G12065, AT5G53270, AT3G14220, AT3G57780, AT4G16105, AVA-P2, AT1G24210, RPE, AT3G51370, AT1G56490, AT3G20430, AT4G14090, AT1G22720, AT5G19070, ASP2, AT3G29515, AT2G46730, AT2G27660, ABCG34, EXL6, DIS2, GYRA, AT1G16600,
AT5G50011, ASPGB1, AT3G14830, AT2G27670, AT1G77932, TSF, LTI30, CRF10, AT1G53400, AT1G33440, NRT1.7, MDAR1, PYL2, AT1G51410, IAA5, GRP9, AT3G15180, PLIM2b, WRKY45, AT2G30300, COBL11, BGLU7, AT5G01890, HLS1, AT4G31985,
AT4G19520, AT4G28350, CRF3, AT2G36895, AT1G75770, GTE2, BBX15, CHR1, AT1G50290, AT5G31821, AT3G13250, C/VIF1, AT1G31790, PUB22, CML11, AT4G08949, BLH8, PGA4, AT3G03776, AT2G28080, AT5G15040, ArRABA1h, ACBP5, LGT9, AT1G33840,
AT4G27560, ALPHA-SNAP2, AT1G35513, AT4G10750, AT1G49280, SCPL7, PFK2, AT5G44255, OTP86, AT1G30720, AT2G01034, AT1G04425, AT5G06634, AT3G07250, AIRP2, MIR824, AT3G24240, AT1G10865, AT2G19360, TEL2, CIB22, GRP14, FH3, AT1G04360, AT5G48770,
AT1G58040, ABI3, CESA6, AT3G20980, AT1G49200, AT2G18900, AT2G26340, MYC2, AT1G36060, AT2G36690, IAA28, ATA1, AT1G01453, AT1G03830, AT3G28820, AT1G19470, AT3G27025, SZF1, CYP707A2, AT5G16960, AT1G18810, AT1G49230, AT4G34560, AT3G16940, GK-1,
FAR5, TEM1, MYB67, AT1G21530, AT1G19960, AT1G14990, AT5G57960, RALFL24, AT1G48120, AT5G44410, AT1G73875, AT1G50780, UGT84A2, CYN, AT3G10080, SKS6, AT1G12830, AT5G10830, AT4G18650, AT1G50450, AT2G16367, AT5G46260, NUDT11, MYBC1, AT5G41940,
SHM4, AT5G37550, AT5G11850, AT5G04680, AT3G17080, AT1G34220, AT1G18360, AT5G42955, AT4G20770, RFNR2, AT3G51890, GAMMA-TIP, APRR2, AGL99, AT1G73810, CEP3, ABCB17, AT1G21490, AT3G62988, AT5G67385, G6PD5, AT5G28600, AT3G20650, CLPS5, AT4G38545,
AT1G33170, AT5G50010, AT5G20870, AT1G60525, MDAR6, AT3G45245, MSH6, AT4G12790, AT4G01400, AT1G01300, AT3G25790, CDPK6, AAE5, CRF4, AT4G28100, AGP26, AT3G51750, AT2G44660, AT1G11930, CYP78A10, AT5G25280, GH9B8, AT3G11590, AT5G54300, AT3G56770,
MYBR1, AT2G39210, MPK4, PGM2, CPN20, AT1G36078, KNAT4, AT1G10580, MGP1, AT3G47540, RAP2.12, OXA1L, AT4G08151, AT5G22840, AT1G51440, TRM9, AT2G44830, AT2G28480, AT3G58330, AT1G20730, AT2G39540, DPA4, WIP4, SPY, MOS2,
AT3G52870, AT3G50380, AT5G44417, AT1G76670, AT1G49580, AT1G05140, AT3G23620, AT4G23090, CKS, AT5G06060, RCI2B, AT3G47200, AT4G35070, YAO, AT1G19530, AT2G13431, AT5G02890, GAD2, AT2G38260, SUVR2, AT3G29680, AT1G24256, AT2G47970, AT2G12400, MEF21,
AT1G09920, AT1G41750, FBW2, AT4G18670, AT1G02190, FT1, UGT72E2, AT1G49500, AT1G16790, AT3G09750, AT1G52140, scpl18, MAN2, AT1G11850, AT5G21535, AT3G11280, AT2G47640, AT4G06477, MYB87, AT5G53260, PDE331, AT2G38920, AT5G18130, ATCSLC08, AT2G43465,
AT1G69480, ESC, P1R3, RABA1f, ESL1, AGL79, AT3G07010, HVA22C, CUC1, AT4G30250, AT5G28300, AT5G04420, OBP1, AT1G77940, AT4G16040, AT2G34970, AT5G62350, SBT4.13, AT1G04684, AT3G62070, GT18, AT5G05790, RHA1, AT1G73920, AT2G42900,
IAA33, SPPL4, PLC1, MRPL11, AT4G17453, AT3G60450, AT1G10990, MYB65, AT1G77880, YAB3, AT5G03030, AT1G43667, AT1G76590, CXE13, ACR7, AT2G19780, SMT2, AT5G51280, XTH1, HHP1, AT2G25430, PYM, AT4G37920, AT2G33620, WRKY58,
RAB18, AT4G00530, AT3G20390, AT5G18350, PYL6, AT3G25720, AT4G20880, AT1G34250, DRP3B, AT5G14770, AGL42, AT3G06433, AT5G37480, AT2G32430, AT4G24780, SBP1, AT2G06170, AT5G46040, ASL9, AT1G19400, AT4G38080, AT4G24600, AT1G04470, AT2G18010, NUDT21,
AT2G38000, NIC2, AT3G55840, WAVE2, CLE41, AT5G56890, STP12, AT1G63310, AT5G41270, AT2G34020, AT4G25660, AT4G31470, KAK, TTL1, AT1G47565, RALFL19, PAP3, PSAT1, BPS1, SFC, SKdZeta, AT5G24820, AT4G37250, AT1G21326, AT3G58000,
AT1G28390, AT3G49925, WRKY57, AT5G17900, RPS15AD, MYB52, TPS8, AT1G68940, AT1G30920, AT3G26530, AT1G27420, ALATS, AT3G43220, AT2G23100, AT5G22430, AT3G24518, AT5G67170, FLA1, AT1G11590, AT1G13940, PME3, AT3G47800, AT5G44850, AT5G61710, AT2G03000,
FAR1, AT4G36245, RIE1, MEE32, AT1G52270, AT3G19520, AT2G14860, SK1, PRA1.B2, SS1, AT2G04090, AT3G48070, AT1G19397, AT4G24170, AT5G49138, AT4G11550, NCED3, MYB32, CPK4, LSH6, AT5G36937, AT3G07150, AT5G39090, AT3G55550, AT3G18360,
AT2G33760, AT1G66910, AT1G36225, AT3G50337, AT5G47229, AT1G02020, AT2G25830, AT1G71360, TPS10, AT2G31018, IMS2, YUC11, AT3G06070, IRE1A, MES7, AT3G61200, WRKY10, MC1, AT3G11773, AT4G26830, AT2G03990, AT5G15610, PUM4, AT4G05523, OSM34,
AT1G62310, AT5G63410, AT4G11410, APS2, CYP94B2, AT4G36010, CPSF73-II, AT5G19120, AT1G42480, LTI78, AT4G10230, AT1G26650, AT2G34540, AT4G14490, GSA1, AT1G50880, ZIP5, ERF53, PEPKR2, AT2G27935, AT5G38020, EXT13, AT1G23030, CYP71B22, AT4G29390,
AT5G02450, AT5G54720, FER2, PIN4, CRF6, GH9C2, UMAMIT21, NGA4, BGAL3, FRS10, AT2G41440, PCK1, ASIL2, AT1G57610, AT5G26912, AT2G20250, MSI1, AT5G28960, MAC5C, AT2G04790, AT1G60380, AT1G31720, AT3G16840, AT1G76580, AT1G06265,
AT4G00870, AT2G18890, ROPGEF11, AT1G26921, AMR1, MGL, AT3G51930, LTL1, AT3G48440, ANTR2, AT4G36370, AT2G35945, AT4G04340, AT1G01540, AT1G27210, AT3G47380, AT1G14890, PHO1;H1, HCF136, MYB29, HAT22, AT2G09838, AT3G13950, AT1G42460, chx28,
AT2G36200, AT3G05980, PRIN2, AT1G78070, ML1, AT5G19257, SBT3.3, BGLU45, CYP78A5, GALS3, emb2458, AT1G55760, WIP5, AT5G11770, ATI1, AT5G56570, AT3G46375, AT1G71350, AT2G28280, AT5G07625, EMB3011, EXPA7, AT3G01400, AT1G69030, TGA10,
BSK6, LAZ5, BBX14, XLG2, UMAMIT13, AT1G22600, TSD2, AT4G22620, AT1G36210, AT3G48030, AT5G47380, WOX5, AT3G24840, WRKY48, COB, AT5G05320, SHY2, YUC7, AT5G67490, AT5G07760, GR1, AT3G58440, AT1G78310, AT1G11940, FC1,
AT4G02540, AT5G25752, NP3, AT2G27830, GSTF7, HB-3, SQP2, AT1G30130, AT1G21475, AT5G15581, AT1G34040, UGT87A2, ALN, BBX13, CLPS3, AT4G30650, U2.3, AT1G78820, AT3G15710, PKP-BETA1, CXE18, AT5G03900, alpha-ADR, AT3G61260, CLT3,
MIR398a, PSB27, AT1G21790, DOF2, AT2G44940, AT1G71410, EMB2271, AT3G01490, WRKY14, LBD11, AT2G14378, AT2G19460, AT4G11876, NPC6, HOL2, JAZ11, TPPE, AT1G01800, AT4G11745, SAHH2, AT1G76940, AT1G65130, COR15A, AT5G16030, SULTR1;2,
AT5G22540, AT2G35840, AT3G56390, VIM5, AT3G57540, AT1G64760, AT2G29620, AT3G58630, AT4G13263, KCS20, RHA1A, AT3G28350, AT4G06700, NAP57, AT4G17975, ABCC13, AT1G54095, AT1G27640, AT2G45870, ADS1, AT1G71020, AT5G64572, ABCG22, AT5G44980, FKBP13,
HVA22E, MIR171b, AT5G25360, AP2, AT5G22390, AT5G64552, MSBP1, AT4G23730, ATCSLA09, GLIP1, THAS1, GSR2, AT5G10340, AT5G39410, AT2G35070, MT2B, AT5G15640, AT1G18850, CYP707A1, GCS1, AT4G22090, AT4G27020, AT5G17795, AT4G19925, TSK,
AT4G14200, AT3G24710, UNG, AT2G01008, AT5G43690, AT1G08890, PP2-B15, SERAT1;1, AT1G70420, CID9, AT1G65920, AT5G11325, LOX4, AT3G22560, AT1G53060, MLS, AT1G80120, AT2G38780, AHL20, AT1G43010, RGF4, AT4G13120, pPLAIIIbeta, AT5G13240, NTMC2T5.2,
AT2G39710, AT5G51180, NRAMP2, SBI1, RLP15, AT5G55330, AT4G32378, AT1G75050, NAC069, PIS2, AT1G51090, AT3G09030, FH8, AT3G22410, MIR168b, AT3G52630, BAM5, AT5G14370, MIR319a, KIN2, AT4G17990, Cand6, ABCC2, AT2G37810, ADS2,
AT1G48890, AT2G28085, AT3G51950, AT1G54680, AT1G51610, Sadhu4-2, AT1G64890, GRF5, AT2G45220, AT3G13672, AT2G45670, AT3G02290, AT5G35760, AT3G55350, SWEET9, NF-YB8, AT2G16760, AT2G31005, AT3G02250, AT3G28223, AT4G13840, LRX1, SP1L5, AT5G06930, MES9,
AT4G30830, IQD23, REN1, FSD1, BKI1, AT5G39020, AT5G19850, UBQ1, BCAT3, LDL1, AT2G07711, AT3G49645, AT5G45920, CYP78A8, AT3G60328, AT1G30845, AT2G48030, AT2G16290, CPSF30, AIF1, GAE6, TTA2, BCB, AT3G27410, SBT4.12,
WRKY29, DXPS1, AT2G44360, AT5G49120, PTAC13, ALDH2B7, CEN2, AT3G19500, APS3, AT5G26740, AT1G05170, AT5G26730, SPA3, AT1G04930, AT2G27580, MIR169a, AT2G27240, AT2G31940, AT2G23118, AT3G10114, AT3G14170, AT2G22590, AT5G16235, MUS81, AT1G53420,
AT5G55780, AT2G33793, AT3G50685, AT1G72840, MEE20, AT5G38300, AT1G61660, iqd21, CYP71B21, AT5G53050, PHS1, MPK5, AT5G65540, CYP81F4, AT3G03070, WOX1, AT2G26455, AT5G36900, CAT6, AT3G19990, AT5G23280, DGK7, CKX5, bZIP5, GA2OX6,
ABCC5, AT5G36210, AT2G46320, AT5G58720, MUR4, emb1473, AT1G34100, WIP3, AT1G79170, AT1G29530, APG1, JAZ12, AT5G45670, scpl20, AT5G61495, TPPH, WAVH1, AT1G30150, AT1G63340, AT3G52640, AT2G18070, AT1G04140, AT3G48550, AT1G53163, GSTF6,
AT1G16630, CPL3, AT3G48600, CYP86A4, RABH1d, PES2, FH6, UGT73B3, AT5G56850, AT4G25930, AT1G55360, AT3G43980, AGP19, AT3G02640, AT4G31030, KCO2, NATA1, AT3G19460, QWRF2, AT5G53150, AT5G41670, AT4G21930, ALMT9, PLR1, SS2,
AT5G22080, AT3G09980, CLE5, GolS1, AT3G59940, AT5G66840, AT2G42490, AT5G65660, PUR5, AT3G03870, AT1G18990, AT1G19290, AT2G29260, HB-2, AT5G47420, PMT2, WOL, SOB3, AT1G30960, AT5G42910, AT4G35320, AT5G01380, AT3G54450, AT5G66150, TLP5,
AT2G14255, AT4G28703, NIT2, HL, AT3G57340, AT1G07270, NSH3, RCA, AT1G48100, AT5G24320, SUS1, AT4G34332, AT4G29000, ATG8H, FRUCT5, MEE23, AT3G53668, HIPP27, sks12, AT2G37140, AT5G13200, AT3G55690, SUMO3, AT4G24090, AT1G12250,
AT3G26140, AT4G11570, AT3G51190, AT1G61780, AT2G41473, AT5G53020, AT3G25577, AT2G33090, UNE7, PAL1, MYB22, DL1D, SK4, MIR860, AT1G19000, AT1G25400, AT2G19650, AT1G25682, AT2G19660, AT2G07360, AT1G35350, AT4G19240, AT1G61740, ABCE2, AT1G54740,
AT2G42990, AT5G11900, AT3G03580, AT1G34044, PEN2, AT2G43620, VFB3, AT1G18610, TCP9, A/N-InvF, ARSK1, AT1G44542, AT4G32290, AT3G13820, AT3G28980, AT2G37960, AT4G21213, RPT2b, GA20OX1, AT1G08910, AT4G10650, AT3G42800, AT5G17340, AT2G24255, AT4G16500,
HCF208, AT1G01471, GONST2, AT3G17130, CYP71B32, IRT3, AT1G22610, PFA-DSP3, PLAT3, TBL7, AT1G14688, AT2G33320, AT5G03980, PYL7, E13L3, AT4G03600, AT4G17470, AT2G16790, NAC073, AT4G31880, RL6, cpHsc70-2, SDR1, BZS1, AT5G24000

Transcription factor: CBF2 (AT4G25470)
